Organism: Candida dubliniensis CD36
Source: Gene Ontology annotations
Aspect: biological process
Evidence codes: IEA electronic annotation

Genes annotated directly (1):
- RNH35 (ribonuclease H2 catalytic subunit): acts upstream of or within, IEA

GO term: mismatch repair involved in maintenance of fidelity involved in DNA-dependent DNA replication
A mismatch repair process that corrects errors introduced that ensures the accuracy of DNA replication.
Identifier: GO:0070716
Parent terms: is a mismatch repair; part of DNA-templated DNA replication maintenance of fidelity
Child terms with annotated genes: ribonucleotide excision repair (1)
